SLC4A4
Homo sapiens, miEAA, miRTarBase mature

microRNAs (18):
- hsa-miR-1343-3p
- hsa-miR-1976
- hsa-miR-23a-5p
- hsa-miR-23b-5p
- hsa-miR-4279
- hsa-miR-4722-3p
- hsa-miR-498-5p
- hsa-miR-5585-3p
- hsa-miR-660-3p
- hsa-miR-6727-3p
- hsa-miR-6742-3p
- hsa-miR-6747-3p
- hsa-miR-6778-3p
- hsa-miR-6783-3p
- hsa-miR-6791-3p
- hsa-miR-6829-3p
- hsa-miR-6852-5p
- hsa-miR-939-3p
